Organism: Homo sapiens
Source: ChEA3, ARCHS4 co-expression library
Content: the 300 genes whose expression follows the factor's most closely across public RNA-seq samples

Co-expressed genes (300):
CENPVL3, CHST13, B3GALT6, NPW, SLC39A3, RALY, MZT2B, PGP, MCRIP2, MRPS34, CALHM6, ZFP36L2, IL12RB2, TMEM160, MBOAT7, PRSS57, RBM42, AVP, DUT, LEMD2, TP53I13, HPDL, ARL6IP4, LAGE3, RARRES2P2,
LIPT2, SPATC1L, NME4, STUB1, MACROH2A1, NAPRT, SRSF9, HSF1, RAVER1, ZDHHC1, C1QBP, WDR18, THEM6, NKX2-3, MRPL12, CBFA2T3, PFN1, TMUB1, EML3, SMARCB1, ZNF580, MRPL4, RPS2, YDJC, CLEC11A,
TSR3, CDIPT, SIGIRR, KCNN4, SMARCD2, GSDMD, SPINK2, GPAA1, MEN1, MIF, RNF126, MFNG, OXLD1, SLC25A1, CFL1, SLC25A6, IRF2BP1, ISYNA1, HMG20B, DNPH1, LYL1, REPIN1, IFRD2, TRABD, EGFL7,
RASAL3, PRMT1, AAMP, RPS2P5, SNRPB, RPL8, TELO2, PTGES2, GP1BB, SDF4, TTC13, SSNA1, MAF1, JMJD8, PPP4C, AKAP8L, PFKL, IDH2, PPP1R35, MAP1S, TTLL12, SLC25A10, BSG, SLC52A2, POLD1,
MLST8, SIRT6, MRPL23, LYPLA2, GATA2, COPE, NELFB, CYBA, TRAF2, CYC1, SNRPA, FAM30C, SF3A2, RPS15, ABHD12, HOXA7, ACTL10, CORO1B, HNRNPUL2-BSCL2, NUBP2, HSPBP1, ARF5, RUVBL2, NT5C, PPP6R1,
SDHAF1, RPS27P12, CHMP1A, FLYWCH2, IGHJ1P, RPUSD1, TRIM28, MRPL41, OPRL1, SLC2A4RG, NOP53, TRMT61A, DOHH, GNB2, UNC45A, MYB, LSM4, INKA1, KLHDC3, TMEM201, SLC38A10, PKMYT1, LIG1, SAPCD2, ANKRD16,
RAB11B, CACTIN, VPS51, POLD2, RPL29, TMEM109, RBM14, EIF5A, ENPP7P2, CTDNEP1, MTA2, PIEZO1, GPX4, PES1, CPTP, PKN1, DDX54, C1QTNF4, POLRMT, SCRIB, SLC75A1, TRAF7, RCC1L, TMEM259, INO80B,
NCLN, IKBKGP1, UBE2I, PRELID1, MAZ, ATE1OSP, NDUFV1, HNRNPAB, RAB1B, EMD, PRKCSH, INTS5, ATAD3A, FAM234A, GIPC1, E2F1, UBALD1, UBE2S, CLUH, PPP1R14B, MPL, GLI4, CCDC86, RPL18, U2AF2,
SUMO3, LZTS2, CHTF8, SNAPC2, PEX10, IRAK1, RHOT2, DVL2, MLF2, CLPTM1, SCAF1, TBC1D17, DHRS13, AURKAIP1, SSBP4, AP5Z1, MOGS, SREBF1, PTPRCAP, CAPN1, HNRNPM, ZNF787, TRMT2A, NOXA1, ECH1,
PCNX3, NENF, GADD45GIP1, MRPS26, SART1, CCDC106, CCDC124, SPG21, MAP2K2, DRAP1, OGFR, ACADS, PARP10, ISOC2, CPSF1, EIF4H, NAA80, ZNF598, IMPDH1, BOP1, ZFTRAF1, LMAN2, ENGASE, APH1A, EIF3G,
ABHD14A, SNRNP70, FASTK, ZBTB45, OGFOD3, DCAF15, IMP3, PGLS, IDUA, SAMD10, MRPL38, MCM5, ALKBH7, ERF, FAM30B, SLBP, ANAPC2, INO80E, MRPL28, CENPB, FPGS, SCAND1, DYNC2I2, SHARPIN, ACOT2,
SRM, PTPA, GTPBP6, CLCN7, FBXW5, ZNF174, POC1A, TALDO1, ARHGDIA, IPO7P1, DPP3, TMEM102, AP1S1, EEF2, ST3GAL4, SCRN2, ZNF512B, VAC14, NUDT8, NDUFAF6, GRWD1, FARSA, AKT1, UNG, RPS5

Transcription factor: ZNF837 (zinc finger protein 837)
